# transketolase activity

Organism: Pseudomonas aeruginosa PAO1
Source: Gene Ontology annotations
Aspect: molecular function
Evidence codes: IBA biological aspect of ancestor; IEA electronic annotation

Catalysis of the reversible transfer of a 2-carbon ketol group (CH2OH-CO-) from a ketose phosphate donor to an aldose phosphate acceptor.

Genes annotated directly (1):
- tktA (transketolase): enables, IEA; IBA

Identifier: GO:0004802
Parent terms: is a transketolase or transaldolase activity
